Human rhinovirus A18 2A
Homo sapiens, Enrichr library Virus-Host PPI P-HIPSTer 2020

Set type: human proteins that interact, or are predicted to interact, with a virus or viral protein
Resource: http://phipster.org/

Genes (12):
- ARHGEF4 (Rho guanine nucleotide exchange factor 4)
- GRB2 (growth factor receptor bound protein 2)
- SFN (stratifin)
- SRC (SRC proto-oncogene, non-receptor tyrosine kinase)
- STAT1 (signal transducer and activator of transcription 1)
- STAT3 (signal transducer and activator of transcription 3)
- YWHAB (tyrosine 3-monooxygenase/tryptophan 5-monooxygenase activation protein beta)
- YWHAE (tyrosine 3-monooxygenase/tryptophan 5-monooxygenase activation protein epsilon)
- YWHAG (tyrosine 3-monooxygenase/tryptophan 5-monooxygenase activation protein gamma)
- YWHAH (tyrosine 3-monooxygenase/tryptophan 5-monooxygenase activation protein eta)
- YWHAQ (tyrosine 3-monooxygenase/tryptophan 5-monooxygenase activation protein theta)
- YWHAZ (tyrosine 3-monooxygenase/tryptophan 5-monooxygenase activation protein zeta)
